Organism: Homo sapiens
Source: HGNC gene groups

Members (5):
UBQLNL, UBQLN3, UBQLN2, UBQLN4, UBQLN1

Gene group: Ubiquilin family (UBQLN)
Ubiquilins contain a N-terminal ubiquitin-like domain and a C-terminal ubiquitin-associated domain. They physically associate with both proteasomes and ubiquitin ligases, and thus are thought to functionally link the ubiquitination machinery to the proteasome to effect in vivo protein degradation. References: PMID:24674348.
Identifier: HGNC group 783
